# PMC5727169 F5

Organism: Homo sapiens
Source: Enrichr library PFOCR Pathways 2023
Set type: genes read from a pathway figure of a published paper
Resource: https://pfocr.wikipathways.org/

Genes (10):
ADRB2 CALM2 PKIG PRKCD RGS1 RGS4 SPN YWHAG YWHAH YWHAZ

Study: PMC5727169
